HS888T
Homo sapiens, Harmonizome dataset CCLE Cell Line Gene Mutation Profiles

disease: osteosarcoma (bone primary) (Cell Line Ontology, CLO_0004186)

Set type: cell line
Association: gene-cell line associations by mutation of gene in cell line
Measurement: gene mutation by hybrid capture sequencing

Genes (70):
WIF1, DNMT3B, MAP3K1, BRD4, TLK1, KLK7, NEK3, HMGA2, RECQL4, BCR, SEPTIN9, NR1H2, MAML3, TCL6, ADAMTS18, PIK3C2G, NEK5, MAML2, GRIA3, MECOM, PRKDC, ULK1, PCM1, MSH3, EPHB6,
CREB3L2, PTPRT, STK31, ACACA, NSD3, CEP43, TRPS1, SMO, MINK1, RPS6KL1, VEGFC, NCAM1, ERCC2, TLR3, TTN, CLTCL1, CACNB2, NFIA, PI4KB, PRKG1, CHD1, HERC2, ING1, RIPK4, AKAP12,
KCNH2, NPR1, TEC, WRN, PIGU, GUCY2C, AURKC, FGFR3, MAPKBP1, ADAM28, HNF1A, ISG15, FER, FMN2, ILK, MAP3K14, NFATC1, ADAM17, AAK1, RAPGEF2
